Organism: Homo sapiens
Source: Rat Genome Database disease ontology annotations
Evidence codes: EXP inferred from experiment; IAGP association of genotype and phenotype

Genes annotated directly (2):
- COL17A1 (collagen type XVII alpha 1 chain): IAGP from ClinVar; IAGP from ClinVar PMID:16473856; IAGP from ClinVar PMID:21357940; 1 more
- LAMB3 (laminin subunit beta 3): EXP from CTD; IAGP from ClinVar; IAGP from OMIM; 5 more

Disease: amelogenesis imperfecta type 1A
An amelogenesis imperfecta that has material basis in heterozygous mutation in the beta-3 laminin gene (LAMB3) on chromosome 1q32.
Identifier: DOID:0110054
Synonyms: AI1A; AMELOGENESIS IMPERFECTA, HYPOPLASTIC TYPE IA; amelogenesis imperfecta, local hypoplastic form; AMELOGENESIS IMPERFECTA, TYPE IA; generalized microdontia; Hypoplastic type amelogenesis imperfecta
Parent terms: is a autosomal dominant disease; is a amelogenesis imperfecta
